Organism: Homo sapiens
Source: Probes & Drugs

Targets (5):
- PIK3CG (phosphatidylinositol-4,5-bisphosphate 3-kinase catalytic subunit gamma): biochemical pActivity 4.0
- PRKDC (protein kinase, DNA-activated, catalytic subunit): biochemical pActivity 4.0
- PIK3CD (phosphatidylinositol-4,5-bisphosphate 3-kinase catalytic subunit delta): biochemical pActivity 4.0
- PIK3CB (phosphatidylinositol-4,5-bisphosphate 3-kinase catalytic subunit beta): biochemical pActivity 4.0
- PIK3CA (phosphatidylinositol-4,5-bisphosphate 3-kinase catalytic subunit alpha): biochemical pActivity 4.0

Compound: PD166195
